Organism: Xenopus tropicalis
Source: Gene Ontology annotations
Aspect: biological process
Evidence codes: IBA biological aspect of ancestor

Genes annotated directly: involved in, IBA (5):
egfr, erbb2, erbb3, erbb4, yap1

Further genes annotated to more specific terms (6):
saal1 extl3 aplnr jcad gdf2 mydgf

GO term: positive regulation of epithelial cell proliferation
Any process that activates or increases the rate or extent of epithelial cell proliferation.
Identifier: GO:0050679
Synonyms: up regulation of epithelial cell proliferation; up-regulation of epithelial cell proliferation; upregulation of epithelial cell proliferation
Parent terms: is a positive regulation of cell population proliferation; is a regulation of epithelial cell proliferation
Regulates: positively regulates epithelial cell proliferation
Child terms with annotated genes: positive regulation of endothelial cell proliferation (4); positive regulation of keratinocyte proliferation (1); positive regulation of synoviocyte proliferation (1)
